Disease: Generalized glycogen storage disease of infants
Species: Homo sapiens
Database: DisGeNET, all sources
UMLS: C0342751
Class: Disease or Syndrome

Score 0.3 or more (2):
GAA, TNNT2

Score 0.1 to 0.3 (2):
- SI (sucrase-isomaltase)
- MGAM (maltase-glucoamylase)

Score below 0.1, mostly text-mined (47):
ELF3, G6PC1, IGF2R, PRKAG2, AAVS1, ACE, GLA, IDUA, TFEB, ACTN3, AMD1, AMD1P2, ARSB, CPT2, DES, DHFR, FUT1, GALC, GBE1, MSTN, SFN, GYG1, IDS, IGFALS, LAMP2,
MT-ND5, NFE2L2, RYR1, SOD1, TNF, TTR, UGT1A, STBD1, IKZF2, SLC17A5, PIK3R4, UGT1A10, UGT1A8, UGT1A7, UGT1A6, UGT1A5, UGT1A9, UGT1A4, UGT1A1, UGT1A3, CCDC40, LINC01672
